Phenotype: Long distal phalanx of finger
Species: Homo sapiens
Database: Human Phenotype Ontology gene annotations
Description: Increased length of the distal phalanx of finger.
Identifier: HP:0012299
Synonyms: Long outermost bone of finger
Parent terms: is a Abnormal distal phalanx morphology of finger

Genes with this phenotype in their diseases (2):
- KIF22 (kinesin family member 22): spondyloepimetaphyseal dysplasia with multiple dislocations (OMIM:603546)
- TOP2B (DNA topoisomerase II beta): B-cell immunodeficiency, distal limb anomalies, and urogenital malformations (OMIM:609296, 1/1)
